Phenotype: nuclear transport: abnormal
Species: Saccharomyces cerevisiae S288C
Database: Saccharomyces Genome Database phenotype annotations
Description: Transport of proteins or RNAs into or out of the nucleus.

Genes whose perturbation gives this phenotype (10):
- SHE4 (She4p): null, classical genetics, blocked transition of INO1 to the nuclear periphery in the absence of inositol PMID:31902656
- SWR1 (chromatin-remodeling protein SWR1): null, classical genetics, blocked transition of INO1 to the nuclear periphery in the absence of inositol PMID:31902656
- LSB1 (Lsb1p): null, classical genetics, blocked transition of INO1 to the nuclear periphery in the absence of inositol PMID:31902656
- IES6 (Ies6p): null, classical genetics, blocked transition of INO1 to the nuclear periphery in the absence of inositol PMID:31902656
- ARP8 (Arp8p): null, classical genetics, blocked transition of INO1 to the nuclear periphery in the absence of inositol PMID:31902656
- ARP6 (Arp6p): null, classical genetics, blocked transition of INO1 to the nuclear periphery in the absence of inositol PMID:31902656
- KAP95 (karyopherin beta): conditional, classical genetics, elevated temperature (34°C) PMID:17182855
- MYO3 (myosin 3): null, classical genetics, blocked transition of INO1 to the nuclear periphery in the absence of inositol PMID:31902656
- BNR1 (formin BNR1): null, classical genetics, blocked transition of INO1 to the nuclear periphery in the absence of inositol PMID:31902656
- TPM1 (tropomyosin TPM1): null, classical genetics, blocked transition of INO1 to the nuclear periphery in the absence of inositol PMID:31902656
